Relations of Homo sapiens ROMO1 in curated interaction databases, through Pathway Commons

ROMO1 interacts with C15orf48 (BioGRID) [PMID 27499296]; CIDEB (IntAct/BioGRID) [PMID 32296183]; COQ9 (BioGRID) [PMID 27499296]; DVL2 (BioGRID) [PMID 34299191]; ELOVL5 (IntAct/BioGRID) [PMID 27173435]; ERAP1 (IntAct/BioGRID) [PMID 28514442, 33961781]; INS (BioGRID) [PMID 32457219]; NDUFA4 (BioGRID) [PMID 27499296]; NUP35 (BioGRID) [PMID 32344865]; RHBDD2 (IntAct/BioGRID) [PMID 32296183]; TIMM17A (IntAct/BioGRID) [PMID 27173435].
ROMO1 is in a complex with DNAJC15 (IntAct) [PMID 10339406, 14681455, 32074073]; DNAJC19 (IntAct) [PMID 10339406, 14681455, 32074073]; GRPEL1 (IntAct) [PMID 10339406, 14681455, 32074073]; GRPEL2 (IntAct) [PMID 10339406, 14681455, 32074073]; HSPA9 (IntAct) [PMID 10339406, 14681455, 32074073]; PAM16 (IntAct) [PMID 10339406, 14681455, 32074073]; TIMM17A (IntAct) [PMID 10339406, 14681455, 32074073]; TIMM17B (IntAct) [PMID 10339406, 14681455, 32074073]; TIMM21 (IntAct) [PMID 10339406, 14681455, 32074073]; TIMM23 (IntAct) [PMID 10339406, 14681455, 32074073]; TIMM44 (IntAct) [PMID 10339406, 14681455, 32074073]; TIMM50 (IntAct) [PMID 10339406, 14681455, 32074073].